Mucin-17 (MUC17)
Therapeutic Target Database, clinical trial target

Gene: MUC17
Synonyms: MUC-17; Small intestinal mucin-3; MUC-3
Function: Probably plays a role in maintaining homeostasis on mucosal surfaces.

Drugs by highest clinical status
Phase 1: AMG 199
